GO term: L-glutamine:phenylpyruvate transaminase activity
Species: Dictyostelium discoideum
Database: Gene Ontology annotations
Description: Catalysis of the reaction: 3-phenylpyruvate + L-glutamine = 2-oxoglutaramate + L-phenylalanine.
Identifier: GO:0047316
Synonyms: glutamine-phenylpyruvate aminotransferase activity; glutamine-phenylpyruvate transaminase activity
Parent terms: is a amino acid transaminase activity
Aspect: molecular function
Evidence codes: IEA electronic annotation

Genes annotated directly (1):
- ccbl (cysteine-S-conjugate beta-lyase): enables, IEA
